MST3 (serine/threonine kinase 24)
Homo sapiens, KEA3, The Kinase Library library

Content: substrates predicted from peptide-array kinase motifs

Predicted substrates (963):
ZAP70, HDAC9, ABCE1, TRPV4, MTMR10, DENND2B, TNFRSF4, NUFIP2, SRGAP2, CAVIN2, RNF123, TTC7A, NOP56, ARPC5, BLTP2, NLGN4X, SRI, GPX1, ARAP3, ADD1, KDM5A, KIF3A, DEK, PIP4K2A, MAP4K1,
LSM6, VDAC2, HABP4, NAV2, ABI2, ASIC2, RPL32, TNRC6B, STK24, JPT2, DOCK6, MAP4K2, CEP131, OGFR, NFKB2, NEO1, H2BC21, KCNH2, AK2, LPP, SEPTIN2, RAD17, KIF14, RACGAP1, TTF1,
CARHSP1, SHC1, H3C12, H2BC12L, H3C7, STON2, ZDHHC18, H2AC20, RPL7, H3C4, CASS4, REPS1, XRCC6, TNS2, KCNJ8, RGPD2, PTTG1, PRICKLE3, MCTP2, SLC49A4, CEP170, TP53RK, JUP, PRPF31, PIM1,
PINK1, NUCLEOLIN, FNBP1, PEG3, CPSF7, JUNB, ELMO2, TNRC6C, BCAR3, STK11, VDAC3, SLC1A3, RAPGEF2, MBNL2, RBBP4, RELA, KIAA0930, PTPRB, HNRNPK, RAF1, TJP3, MAP7D3, GIMAP1-GIMAP5, RNF40, TNNT2,
MRE11, NOS3, ORAI1, CCPG1, LIN28B, MCM4, GTSE1, DDX24, CREBBP, TJP1, PLEC, BIRC6, KIAA1143, WDR11, UBXN1, GNA15, PDXDC1, NCF4, NKTR, MYH9, SLK, AHR, ACTB, ABCB1, HNRNPA2B1,
TLK2, CDCA2, NSFL1C, FOXK1, CHEK2, TACSTD2, VEPH1, SRSF7, PAK6, S1PR1, DDX56, PRRC2A, TSLIG3A, SF3B1, FGF1, LAD1, DOCK10, ZDHHC8, ADAR, RRP1B, H1-2, TUT7, RGPD1, TOR1AIP1, PLD1,
H2BC12, PLXNA3, ATXN7L3, BAIAP2L1, LSG1, RANGAP1, CHAF1B, PTPN14, CCT3, GATA3, TNNI3, BORA, ZC3H11B, ARF3, SRBD1, SLC45A4, LPAR1, POLR3D, CASP3, RFX7, H2BC13, H1-1, ARHGAP25, NCK1, PARD6B,
NAV3, DLG4, POLR1G, CTNND1, KIF4A, DIP2B, SHB, APC, NIFK, TPD52L2, PLEKHA7, GSK3B, TMPO, ANLN, DST, SMPD3, MYPN, SELL, CCDC8, RASGRP1, GJA1, CSNK1D, EZR, RGPD5, RAI14,
PPP1R13L, INF2, TLN1, ADD2, LMNB1, MORC3, H1-0, FRYL, YWHAB, MAP7D1, NOXA1, PPFIBP1, STK38, LRRFIP1, H2BC6, RPS11, PLXNA1, PIK3AP1, NR0B2, SUN1, PRR5L, RCC2, CLIP1, ADCY9, FMNL2,
TMEM74, TUBA3E, TUBA3D, RGPD6, ATOSB, MED29, RSL1D1, EIF4A3, SRRM2, CDC25A, SRSF4, TRAF2, CLK3, TGM1, VDR, GIPC1, NKX3-1, MORF4L2, TNFRSF1A, GANAB, H2BC4, H2BC8, L1CAM, TRMO, OSBPL9,
EPS8, PITPNA, SRRM1, MSX2, PFKFB2, KIT, KCND3, TRPV6, SNRPA1, AK3, RAP1GAP, ATP2B1, ZNF638, CFTR, PRKACB, RGPD4, UBR5, LUC7L2, DDX17, RHBDF2, SH3PXD2A, RRAD, MOB1A, PTPN6, GSK3A,
FOXK2, BCL9L, FRK, PAK2, ARHGEF11, LIX1L, ILK, DDX1, H2AC6, H3C2, CRYBG1, LIG3, CDKN2A, PKP3, TAOK2, BAG6, TPPP, USP47, JAK1, RASSF8, EIF4E, RALGAPB, SCAMP4, USP24, H2AX,
ITGB4, LLGL1, FTSJ3, ARHGAP32, GMPR2, SLC4A1, CEP41, CCT7, CENPC, SENP1, CYS1, EHD2, DIP2A, GIT1, PRP4K, CEP95, KIAA1671, RPS6, ECT2, WDR37, PAK4, MAPK15, KIF24, TMEM245, VTN,
EVA1B, SVIL, PFKP, MDC1, PITPNB, EFS, EHD4, ZNF592, PCGF2, DOCK7, KDM1A, POLDIP3, BICC1, SRC, VCP, MAZ, H2BC18, YWHAG, UBE2E1, ADAM10, PUM1, FXYD1, DMXL1, RACK1, CDK11B,
BNC1, TP63, MAP4K3, GARRE1, DCAF1, POF1B, FOXJ2, DENND1A, H3C1, PACSIN2, DIAPH2, AFDN, CNN1, HNRNPF, METAP2, PHACTR3, PACS2, MYBPC1, CLTC, UBE2O, ATP2B4, MBNL1, CBX8, SH2D4A, REV3L,
UNK, GATA1, YBX3, CASR, GNS, IRF3, TOPBP1, PTGDR2, ADCY5, PDE4DIP, ZNF830, STK26, TUBA3C, RAB40C, KATNA1, STYX, RRAS, BLM, DENND1C, PLEKHG3, DAPK1, CAMSAP3, CDCA8, CTNNB1, PRAG1,
PGAM2, ARHGAP9, MADD, TUBA1A, LRCH2, ATP8B1, GPKOW, INSR, HNRNPA0, HSPB8, MAGI3, NHSL1, OSBPL1A, LIMK2, ARHGAP21, PARVB, DIP2C, CBX4, ZMYM3, MAP3K21, CASKIN2, ATXN7, DR1, PNP, SRSF2,
GPRIN1, HDAC5, PTPN12, CCT6A, GIT2, PPP2R5A, LRCH1, NR4A1, BNIP3L, ARHGAP35, TACC2, FGG, DNTTIP2, PTPN18, RPL15, TMEM238, AKAP6, H3C8, EDNRA, DVL3, ADRB1, KCNQ2, DUSP10, LIMK1, ACTA2,
MYH13, DUOX1, STIM1, SOX9, BLVRA, TICRR, RBM25, USP32, ARHGEF3, GMNN, NF2, LIMS1, LLGL2, HRH1, RGPD3, PAG1, ALYREF, ARHGAP17, H3C11, GSDMC, FBXW7, KCNJ12, STK3, NF1, CYTH1,
CHRM1, NUCKS1, BCCIP, EIF3E, CD5, CHD1, ABCC4, F11R, PHIP, IRS2, AGAP3, RING1, PRKCD, HCN2, ABI1, PLCH1, CDK11A, NPR1, EML3, MOB3A, IRS4, FHDC1, GRM7, RALGAPA2, CLINT1,
CTNNAL1, MARCHF7, CEP170B, FHL1, RPS27L, SEPTIN9, AKTIP, RGPD8, MTMR14, MTF2, PKP4, MYO18A, PCBP2, FHOD1, KTN1, EPS8L2, UTP15, ANK3, ATP2B2, TCEA1, CACNA1B, MCTS1, ZNF24, AGPS, MTCL2,
P2RY2, AAK1, PLXNB1, H2BC5, PKMYT1, ARHGAP39, RALB, HECW1, SPNS1, SGCB, KIN, EVI2A, TWIST1, CCN1, DCLRE1C, ADCY2, LZTS2, HERC2, FOXO3, MTUS1, RASA1, H3C10, SH2B1, CYTH2, COBLL1,
CSNK2B, UCKL1, SMCR8, PYM1, USP43, KCNK12, YY1, NR4A2, REEP3, CIC, NUP93, NR4A3, ARF1, H2BC10, PGAM1, ENDOG, PPFIA1, RAPH1, RASGEF1A, STK39, ANXA2, KLF10, AKAP5, JMJD6, ERBB4,
TNS1, SUPT16H, NOLC1, RPS6KB2, TRPA1, SCARF2, ASAP1, CEP135, PEBP1, CAVIN3, H3C6, SYK, NOXO1, C2CD2L, MARCKSL1, CLK2, TAOK1, UFD1, PLK1, PELI1, CXADR, SRCAP, HNRNPA1L2, ERBB2, PPP1R11,
VHL, TSN, ASPSCR1, COIL, FAM219A, FTSJ1, NGFR, PRKACG, FOXP3, NAV1, SENP3, VRK1, JPH1, NFATC1, CDCA7, RPS27, TRIM25, AATF, RRP15, FOXO1, FRMD4B, CD6, CAPN1, TUBA1B, GLUL,
PDGFRA, USP54, DLGAP4, TAF2, TBC1D5, DSP, CDR2L, ARVCF, TOR4A, TCOF1, DAB2IP, SATB1, ZC3H11A, NOP2, CDC42BPA, KCNQ3, BDP1, PTPN1, CCDC85C, LARP4B, MSH6, OBSCN, LDB1, CGN, DMTN,
PIGB, SNRK, CORO1A, AR, IL2RA, MAPKAP1, CHL1, RAB44, HNRNPH3, TP53, KCNA5, HASPIN, TRIM17, SORBS1, PDLIM3, NRF1, HAUS8, PI4KA, SLC6A3, BLTP1, SLC6A4, RNF217, CNOT12, HPSE, MAP3K11,
TUBA1C, AEBP2, SLC12A5, YWHAZ, MTSS2, ARHGAP11A, UFL1, CDCA3, DKC1, PPFIBP2, NCAPH, TPX2, PHLPP1, CDC42EP4, UBR4, SACK1H, PREX1, PLA2G4A, SCN1A, RPS3A, AFAP1L1, RAB3GAP1, RASSF1, RICTOR, MAGEB2,
CEP250, PKP1, GPRC5B, PLEKHA3, EHD1, TTBK1, INCENP, MYH1, ACTC1, TRPC1, POLDIP2, H2BC14, MLPH, RIC3, AHNAK, TCEAL1, SETD1A, H3C14, DDX3X, RASGRP3, NSD1, MSN, ELFN1, H1-4, ELF1,
DRD2, PIMREG, SOCS6, LRRK2, KIF13A, NCF1, SAC3D1, BOD1L1, RELB, LEMD2, DGKZ, EIF2AK2, BANK1, DCBLD1, H2BC7, AQP9, ARF4, ZFYVE26, OTUD4, H3-4, PUM2, CARD9, GIPC3, TRPM8, FSCN1,
ACTG1, HNRNPA1, NHERF1, FEN1, THOC5, AP2B1, RPL4, NUMBL, PRRC2C, EAPP, H3C13, CLCN2, TCF20, IFI16, KMT2B, NR2F6, ZCCHC17, KCNJ1, ABCC5, DLG1, HEXIM1, TRMT11, ADRA1D, PHF2, TLN2,
PTPN22, ATF6, FERMT3, CDC7, GPI, PLCG2, SYNM, MOB1B, ACTG2, H3C15, ARHGAP18, CYBA, OBI1, SMN2, H2AC18, MARCKS, IRS1, GATA2, ATF1, NAT10, MKI67, H2BC15, DHCR24, ZZZ3, TTN,
SCAF4, PLEKHA5, KHDRBS1, UBASH3B, TSC22D4, KIF27, MCM2, ZNF407, ACO1, CAPZB, DCBLD2, RDX, ZNF687, EGFR, ARRB1, ATAD2B, RPP38, H1-5, DAPP1, ACTA1, NEXN, FLII, PRKDC, FCHSD2, PHACTR4,
POM121C, NVL, MICAL1, MMP14, PLEK, TMEM169, ANKRD33B, PRRT3, ATP8B2, RAB25, MYOD1, SMN1, NOX5, BCLAF1, MYO9B, GSDME, KIF2C, MAP2, SPAG9, RIF1, RANBP2, PRKACA, NOSIP, H2BC3, RBBP7,
FOXG1, GSDMD, TCF3, PPM1H, TRIP12, AFAP1, DENND3, EPB41L2, WIPF1, BRAF, PDCD11, PKD2, NUP35, DYNC1H1, CLDN18, NPHP4, KIF23, TAMALIN, PRM2, ATP1A2, ENSA, CENPK, ACAP1, WIPF2, KCNQ4,
SYT6, SYNE2, SEC62, H2BC9, ZNF608, BCL11B, RASAL3, ADD3, HYCC2, H3C3, H3-3A, NUMB, DES, MEPCE, CYFIP1, PPIP5K2, SYTL2, PLD2, PALS2, DIDO1, MYL9, PARVA, LMNA, SRSF11, P4HB,
H3-7, MPHOSPH6, AURKB, FCGR2A, PAPOLA, NUMA1, DTL, MAP3K7, MKNK2, PLEKHO1, RALA, EXOC3L4, DAPK3, H2AC21, NSD2, ADGRL1, H2AC19, MPRIP, JUN, MYH2, LARP1, ATG4B, CBX3, DLG5, SMAP1,
H3-3B, EPB41L4B, ATG16L2, ILF3, APTX, AKAP12, SLC39A7, NUSAP1, NUP98, DGKG, MICAL2, BICD1, IRAG2, APLP2, SERF2, CHD1L, FXN, GMIP, HOXA9, NHSL3, HNRNPA3, SUCLG1, TMEM131L, MTSS1, SUV39H1,
KPNA3, EPS8L1, TARS1, EFCAB14, STK10, PA2G4, EIF4G1, CKAP2, SH3RF2, NFIC, BTK, CD36, TMUB1
